Gene list: ATP generation from glucose (hypoxic conditions) - glycolysis - iHsa
Species: Homo sapiens
Database: Enrichr library Enrichr Users Contributed Lists 2020
Set type: gene lists contributed by users
Resource: https://maayanlab.cloud/Enrichr

Genes (27):
- ALDOA (aldolase, fructose-bisphosphate A)
- ALDOB (aldolase, fructose-bisphosphate B)
- ALDOC (aldolase, fructose-bisphosphate C)
- BPGM (bisphosphoglycerate mutase)
- ENO1 (enolase 1)
- ENO2 (enolase 2)
- ENO3 (enolase 3)
- GAPDH (glyceraldehyde-3-phosphate dehydrogenase)
- GPI (glucose-6-phosphate isomerase)
- MDH1 (malate dehydrogenase 1)
- MDH2 (malate dehydrogenase 2)
- PC (pyruvate carboxylase)
- PCK1 (phosphoenolpyruvate carboxykinase 1)
- PCK2 (phosphoenolpyruvate carboxykinase 2, mitochondrial)
- PDHA1 (pyruvate dehydrogenase E1 subunit alpha 1)
- PDHA2 (pyruvate dehydrogenase E1 subunit alpha 2)
- PFKFB1 (6-phosphofructo-2-kinase/fructose-2,6-biphosphatase 1)
- PFKFB2 (6-phosphofructo-2-kinase/fructose-2,6-biphosphatase 2)
- PFKL (phosphofructokinase, liver type)
- PFKM (phosphofructokinase, muscle)
- PFKP (phosphofructokinase, platelet)
- PGAM1 (phosphoglycerate mutase 1)
- PGAM4 (phosphoglycerate mutase family member 4)
- PGK1 (phosphoglycerate kinase 1)
- PGK2 (phosphoglycerate kinase 2)
- PGM1 (phosphoglucomutase 1)
- PKLR (pyruvate kinase L/R)
